Organism: Caenorhabditis elegans
Source: WormEnrichr library Coexpression Predicted GO Biological Process 2018
Set type: genes predicted for the term from their co-expression with genes already linked to it

Genes (47):
act-2, apc-11, ari-1.4, arv-1, blos-4, bub-3, bud-31, ced-2, chaf-1, cpsf-4, crn-1, ctf-4, cyb-1, cyn-10, daf-18, dscc-1, efl-1, F56F11.4, fem-3, kbp-1, kbp-2, knl-3, let-49, lin-37, lin-54,
lsm-1, mcm-10, mei-1, mig-5, mrg-1, npp-18, nyn-2, pcn-1, pmlr-1, rad-51, ran-1, rfc-3, rpa-2, sas-6, ssup-72, sut-6, T19H12.2, taf-10, tipn-1, tsp-12, ubc-9, ung-1

Gene set: double-strand break repair via break-induced replication (GO:0000727)
